Gene set: nbn
Organism: Homo sapiens
Source: Harmonizome dataset GeneRIF Biological Term Annotations
Set type: biological term
Association: gene-biological term associations from literature-supported statements describing functions of genes
Measurement: association by literature curation
nibrin. Mutations in this gene are associated with Nijmegen breakage syndrome, an autosomal recessive chromosomal instability syndrome characterized by microcephaly, growth retardation, immunodeficiency, and cancer predisposition. The encoded protein is a member of the MRE11/RAD50 double-strand break repair complex which consists of 5 proteins. This gene product is thought to be involved in DNA double-strand break repair and DNA damage-induced checkpoint activation. [provided by RefSeq, Jul 2008] (NCBI Entrez Gene Database, 4683)

Genes (6):
- ATM (ATM serine/threonine kinase)
- BRCA1 (BRCA1 DNA repair associated)
- CDKN2A (cyclin dependent kinase inhibitor 2A)
- NBN (nibrin)
- XRCC3 (X-ray repair cross complementing 3)
- XRCC4 (X-ray repair cross complementing 4)
